Compound: FLURAZEPAM
Species: Homo sapiens
Database: Probes & Drugs

Targets (23):
- DRD3 (dopamine receptor D3): biochemical pActivity 5.08
- GABRA1 (gamma-aminobutyric acid type A receptor subunit alpha1): biochemical pActivity 7.29
- GABRA2 (gamma-aminobutyric acid type A receptor subunit alpha2): positive allosteric modulator; drug target
- GABRA3 (gamma-aminobutyric acid type A receptor subunit alpha3): positive allosteric modulator; drug target
- GABRA4 (gamma-aminobutyric acid type A receptor subunit alpha4): positive allosteric modulator; drug target
- GABRA5 (gamma-aminobutyric acid type A receptor subunit alpha5): positive allosteric modulator; drug target
- GABRA6 (gamma-aminobutyric acid type A receptor subunit alpha6): positive allosteric modulator; drug target
- GABRB1 (gamma-aminobutyric acid type A receptor subunit beta1): positive allosteric modulator; drug target
- GABRB2 (gamma-aminobutyric acid type A receptor subunit beta2): positive allosteric modulator; drug target
- GABRB3 (gamma-aminobutyric acid type A receptor subunit beta3): positive allosteric modulator; drug target
- GABRD (gamma-aminobutyric acid type A receptor subunit delta): positive allosteric modulator; drug target
- GABRE (gamma-aminobutyric acid type A receptor subunit epsilon): positive allosteric modulator; drug target
- GABRG1 (gamma-aminobutyric acid type A receptor subunit gamma1): positive allosteric modulator; drug target
- GABRG2 (gamma-aminobutyric acid type A receptor subunit gamma2): positive allosteric modulator; drug target
- GABRG3 (gamma-aminobutyric acid type A receptor subunit gamma3): positive allosteric modulator; drug target
- GABRP (gamma-aminobutyric acid type A receptor subunit pi): positive allosteric modulator; drug target
- GABRQ (gamma-aminobutyric acid type A receptor subunit theta): positive allosteric modulator; drug target
- GHSR (growth hormone secretagogue receptor): biochemical pActivity 4.64
- HTR1A (5-hydroxytryptamine receptor 1A): biochemical pActivity 5.26
- HTR3A (5-hydroxytryptamine receptor 3A): biochemical pActivity 4.7
- KCNH2 (potassium voltage-gated channel subfamily H member 2): biochemical pActivity 6.05
- OPRK1 (opioid receptor kappa 1): biochemical pActivity 6.68
- TSPO (translocator protein): modulator
